glandular epithelial cell maturation
Homo sapiens, miEAA, miRPathDB GO Biological process mature

microRNAs (1):
- hsa-miR-6071
